Kinase: ACVR1 (activin A receptor type 1)
Species: Homo sapiens
Database: KEA3, Cheng.KSIN library
Content: kinase-substrate interactions compiled by Cheng and colleagues

Substrates (18):
- DNAJB2 (DnaJ heat shock protein family (Hsp40) member B2)
- E2F3 (E2F transcription factor 3)
- ETS1 (ETS proto-oncogene 1, transcription factor)
- FGR (FGR proto-oncogene, Src family tyrosine kinase)
- GADD45A (growth arrest and DNA damage inducible alpha)
- MCM5 (minichromosome maintenance complex component 5)
- MDM2 (MDM2 proto-oncogene)
- NFATC4 (nuclear factor of activated T cells 4)
- ORC1 (origin recognition complex subunit 1)
- OTUD7B (OTU deubiquitinase 7B)
- RIPK3 (receptor interacting serine/threonine kinase 3)
- RNF14 (ring finger protein 14)
- RPS6KA2 (ribosomal protein S6 kinase A2)
- RXRG (retinoid X receptor gamma)
- SMAD3 (SMAD family member 3)
- TRIM24 (tripartite motif containing 24)
- WWP1 (WW domain containing E3 ubiquitin protein ligase 1)
- ZBTB44 (zinc finger and BTB domain containing 44)
